Disease: familial pancreatic carcinoma
Species: Homo sapiens
Database: GenCC gene-disease validity submissions
Identifier: MONDO:0015278

Genes (3):
- STK11 (serine/threonine kinase 11): definitive (autosomal dominant, G2P) PMID:8439212 PMID:9425897
- FANCC (FA complementation group C): limited (unknown, Natera)
- RABL3 (RAB, member of RAS oncogene family like 3): supportive (autosomal dominant, Orphanet) PMID:31406347
